Sec61 translocon complex binding (GO:0106138)
Homo sapiens, miEAA, GO Annotations indirect mature

microRNAs (9):
hsa-miR-223-3p, hsa-miR-145-5p, hsa-miR-101-3p, hsa-miR-335-5p, hsa-miR-509-3p, hsa-miR-433-3p, hsa-miR-144-3p, hsa-miR-132-3p, hsa-miR-494-3p
